microRNA set: regulation of mesenchymal stem cell differentiation
Species: Homo sapiens
Database: miEAA, miRPathDB GO Biological process mature

microRNAs (6):
hsa-miR-1-3p, hsa-miR-105-5p, hsa-miR-130a-3p, hsa-miR-132-3p, hsa-miR-140-5p, hsa-miR-29b-3p
